GO term: ribonucleoside-diphosphate reductase activity, thioredoxin disulfide as acceptor
Species: Saccharomyces cerevisiae S288C
Database: Gene Ontology annotations
Description: Catalysis of the reaction: 2'-deoxyribonucleoside diphosphate + thioredoxin disulfide + H2O = ribonucleoside diphosphate + thioredoxin. Thioredoxin disulfide is the oxidized form of thioredoxin.
Identifier: GO:0004748
Parent terms: is a ribonucleoside-diphosphate reductase activity
Aspect: molecular function
Evidence codes: IBA biological aspect of ancestor; IDA direct assay; IEA electronic annotation; IGI genetic interaction; IMP mutant phenotype; ISS sequence or structural similarity; RCA reviewed computational analysis

Genes annotated directly (4):
- RNR4 (ribonucleotide-diphosphate reductase subunit RNR4): contributes to, IDA PMID:10535923; IDA PMID:10716984; IMP PMID:16285741; RCA (part of 'de novo' GMP biosynthetic process; occurs in cytoplasm; has input information biomacromolecule; has input GDP(3-); has output water) | enables, IGI with RNR1 PMID:9315670; IGI with RNR3 PMID:9315670; IGI with RNR1 PMID:9315671; IMP PMID:9315671; 1 more
- RNR1 (ribonucleotide-diphosphate reductase subunit RNR1): contributes to, IDA PMID:10716984; IDA PMID:11893751; RCA (part of 'de novo' GMP biosynthetic process; occurs in cytoplasm; has input information biomacromolecule; has input GDP(3-); has output water) | enables, IDA PMID:10535923; IMP PMID:8552025; IEA; ISS; 1 more
- RNR2 (ribonucleotide-diphosphate reductase subunit RNR2): contributes to, IDA PMID:10716984; RCA (part of 'de novo' GMP biosynthetic process; occurs in cytoplasm; has input information biomacromolecule; has input GDP(3-); has output water) | enables, IDA PMID:10535923; IEA
- RNR3 (ribonucleotide-diphosphate reductase subunit RNR3): contributes to, IDA PMID:11893751; RCA (part of 'de novo' GMP biosynthetic process; occurs in cytoplasm; has input information biomacromolecule; has input GDP(3-); has output water) | enables, IEA

Complexes and other annotated entities (2):
- Ribonucleoside-diphosphate reductase variant 1: enables, IDA PMID:10716984; RCA (part of purine nucleotide biosynthetic process; occurs in cytosol; has input thioredoxin dithiol; has input ADP(3-); has output water); RCA (part of purine nucleotide biosynthetic process; occurs in cytosol; has input thioredoxin dithiol; has input GDP(3-); has output water); RCA (part of nucleotide biosynthetic process; occurs in cytosol; has input thioredoxin dithiol; has input ADP(3-); has output water); 8 more
- Ribonucleoside-diphosphate reductase variant 2: enables, RCA (occurs in cytosol; has input thioredoxin dithiol; has output water; has output thioredoxin disulfide); RCA (part of purine nucleotide biosynthetic process; occurs in cytosol; has input thioredoxin dithiol; has input ADP(3-); has output water); RCA (part of nucleotide biosynthetic process; occurs in cytosol; has input thioredoxin dithiol; has input ADP(3-); has output water); RCA (part of nucleotide biosynthetic process; occurs in cytosol; has input thioredoxin dithiol; has input GDP(3-); has output water); 8 more
